Disease: Cutis Verticis Gyrata, Retinitis Pigmentosa, and Sensorineural Deafness
Species: Rattus norvegicus
Database: Rat Genome Database disease ontology annotations
Identifier: DOID:9001162
Parent terms: is a sensorineural hearing loss; is a retinitis pigmentosa; is a scalp dermatosis
Evidence codes: ISO sequence orthology

Genes annotated directly (1):
- Vps13b (vacuolar protein sorting 13 homolog B): ISO from ClinVar PMID:15141358
